Relations of Homo sapiens NRN1 in curated interaction databases, through Pathway Commons

NRN1 interacts with ADGRL1 (IntAct/BioGRID) [PMID 28514442]; ATP11C (IntAct/BioGRID) [PMID 28514442, 33961781]; B3GALT5 (BioGRID) [PMID 33961781]; B3GNT7 (BioGRID) [PMID 33961781]; CENPM (BioGRID) [PMID 33961781]; CHRNA4 (BioGRID) [PMID 33961781]; CSF3 (BioGRID) [PMID 33961781]; DUSP22 (IntAct/BioGRID) [PMID 28514442, 33961781]; FZD2 (IntAct/BioGRID) [PMID 28514442, 33961781]; GHITM (IntAct/BioGRID) [PMID 28514442]; GJB7 (IntAct/BioGRID) [PMID 28514442, 33961781]; GLRB (IntAct/BioGRID) [PMID 28514442, 33961781]; GPC3 (IntAct/BioGRID) [PMID 28514442]; GRB10 (BioGRID) [PMID 33961781]; GSX1 (BioGRID) [PMID 33961781]; HES3 (BioGRID) [PMID 33961781]; HGSNAT (BioGRID) [PMID 33961781]; HLA-A (IntAct) [PMID 28514442]; HORMAD2 (BioGRID) [PMID 33961781]; IDO2 (IntAct/BioGRID) [PMID 28514442, 33961781]; LRRC52 (BioGRID) [PMID 33961781]; LY86 (BioGRID) [PMID 33961781]; MARCHF4 (BioGRID) [PMID 33961781]; NCEH1 (IntAct/BioGRID) [PMID 28514442, 33961781]; PCDHGC3 (IntAct/BioGRID) [PMID 28514442, 33961781].
NRN1 interacts with RAET1E (IntAct/BioGRID) [PMID 28514442, 33961781]; RPRM (BioGRID) [PMID 33961781]; SIGLECL1 (IntAct/BioGRID) [PMID 28514442, 33961781]; SLC12A4 (IntAct/BioGRID) [PMID 28514442, 33961781]; SLC12A6 (IntAct/BioGRID) [PMID 28514442, 33961781]; SLC12A7 (IntAct/BioGRID) [PMID 28514442, 33961781]; SLC1A1 (IntAct/BioGRID) [PMID 28514442, 33961781]; SLC47A1 (IntAct/BioGRID) [PMID 28514442]; SMN1 (BioGRID) [PMID 30165668]; SMN2 (BioGRID) [PMID 30165668]; SPCS1 (BioGRID) [PMID 33961781]; SPCS2 (IntAct/BioGRID) [PMID 28514442]; SPPL2B (IntAct/BioGRID) [PMID 28514442, 33961781]; TMEM219 (IntAct/BioGRID) [PMID 28514442, 33961781]; TMEM67 (IntAct/BioGRID) [PMID 28514442, 33961781].